Organism: Homo sapiens
Source: Harmonizome dataset Guide to Pharmacology Chemical Ligands of Receptors
Set type: ligand (chemical)
Association: receptor-ligand (chemical) associations by expert curation
Measurement: association by literature curation

Genes (9):
- HTR1A (5-hydroxytryptamine receptor 1A)
- HTR7 (5-hydroxytryptamine receptor 7)
- HTR1B (5-hydroxytryptamine receptor 1B)
- SLC6A4 (solute carrier family 6 member 4)
- HTR2C (5-hydroxytryptamine receptor 2C)
- HTR3A (5-hydroxytryptamine receptor 3A)
- HTR6 (5-hydroxytryptamine receptor 6)
- HTR5A (5-hydroxytryptamine receptor 5A)
- HTR2A (5-hydroxytryptamine receptor 2A)

Set: vortioxetine
An N-arylpiperazine in which the aryl group is specified as 2-[(2,4-dimethylphenyl)sulfanyl]phenyl. Used (as its hydrobromide salt) for treatment of major depressive disorder. (Chemical Entities of Biological Interest Ontology, CHEBI_76016)
Link: http://www.guidetopharmacology.org/GRAC/LigandDisplayForward?ligandId=7351
